# aromatic amino acid metabolic process

Organism: Xenopus tropicalis
Source: Gene Ontology annotations
Aspect: biological process
Evidence codes: IEA electronic annotation

The chemical reactions and pathways involving aromatic amino acid family, amino acids with aromatic ring (phenylalanine, tyrosine, tryptophan).

Genes annotated directly: acts upstream of or within, IEA (11):
fah, gstz1, hpd, hpd-like.2, hpdl, pah, tat, th, th2, tph1, tph2

Further genes annotated to more specific terms (14):
acmsd, afmid, amdhd1, haao, hal, hal.2, hdc, hgd, ido2, kmo, kynu, nadsyn1, tdo2, uroc1

Identifier: GO:0009072
Synonyms: aromatic amino acid family metabolic process; aromatic amino acid family metabolism
Parent terms: is a amino acid metabolic process; is a carboxylic acid metabolic process
Child terms with annotated genes: aromatic amino acid biosynthetic process (1); aromatic amino acid catabolic process (18); 'de novo' NAD+ biosynthetic process from L-tryptophan (6)
